Set: TRIM46
Species: Homo sapiens
Database: Harmonizome dataset Pathway Commons Protein-Protein Interactions
Description: tripartite motif containing 46.  (NCBI Entrez Gene Database, 80128)
Link: http://www.ncbi.nlm.nih.gov/gene/80128
Set type: interacting protein
Association: protein-protein associations from low-throughput or high-throughput protein-protein interaction data
Measurement: association by data aggregation

Genes (18):
AK5 BRCA1 CBLC MDM4 NRF1 OTUD6A RNF125 RNF7 TK1 TRIM9 TSG101 UBE2U UBE2Z UCHL5 USP1 USP15 USP2 USP32
